Gene list: abnormal follicular dendritic cell physiology
Species: Mus musculus (genes given as human orthologs)
Database: Harmonizome dataset MPO Gene-Phenotype Associations
Description: abnormal function of a cell with extensive dendritic processes found in the B cell areas (primary follicles and germinal centers) of lymphoid tissue; follicular dendritic cells have Fc receptors and C3b receptors, and hold antigen in the form of immune complexes on their surfaces for long periods and can present antigen to B cells during an immune response (Mammalian Phenotype Ontology, MP_0008197)
Link: http://www.informatics.jax.org/searches/Phat.cgi?id=MP:0008197
Set type: phenotype
Association: gene-phenotype associations from phenotyping studies of knockout mice
Measurement: association by various assays depending on phenotype

Genes (4):
FCAMR, IGHM, CCR6, TNF
